# protein-malonyllysine demalonylase activity

Organism: Bos taurus
Source: Gene Ontology annotations
Aspect: molecular function
Evidence codes: IBA biological aspect of ancestor; IEA electronic annotation; ISS sequence or structural similarity

Catalysis of the reaction: N(6)-malonyl-L-lysyl-[protein] + NAD+ + H2O = 2''-O-malonyl-ADP-D-ribose + nicotinamide + L-lysyl-[protein].

Genes annotated directly (1):
- SIRT5 (sirtuin 5): enables, IEA; ISS; IBA

Identifier: GO:0036054
Synonyms: peptidyl-malonyllysine demalonylase activity; protein lysine demalonylation activity; protein malonyl lysine demalonylation activity
Parent terms: is a hydrolase activity, acting on carbon-nitrogen (but not peptide) bonds, in linear amides; is a catalytic activity, acting on a protein
